Testicular_Sugimura04_11genes
Homo sapiens, GeneSigDB

Table 5 Differentially expressed genes in late relapse nonseminomatous germ cell tumor of testes (NSGCTT)s *Fold change indicates late relapse NSGCTTs and primitive neuroectodermal tumors have relatively higher or lower expression of this fold change compared to early relapse NSGCTTs and primitive neuroectodermal tumors studied.

Tissue: Testicular
Study organism: Human
Platform: Custom cDNA Array
Source paper: PMID 15073113, Table51

Genes (11):
TDRD9, SNRNP70, ALDH1A2, RP5-1187M17.10, FASN, GPC3, NUPR1, APOD, SERPINA5, GLRX, ST6GALNAC2
